Disease: primary ciliary dyskinesia 6
Species: Homo sapiens
Database: Rat Genome Database disease ontology annotations
Description: A primary ciliary dyskinesia that is characterized by partial outer dynein arm defect and has material basis in mutation in the TXNDC3 gene on the chromosome 7p14.1.
Identifier: DOID:0110606
Synonyms: CILD6
Parent terms: is a primary ciliary dyskinesia
Evidence codes: EXP inferred from experiment; IAGP association of genotype and phenotype

Genes annotated directly (1):
- NME8 (NME/NM23 family member 8): EXP from CTD; IAGP from ClinVar; IAGP from OMIM; 8 more
